Disease: xeroderma pigmentosum group C
Species: Homo sapiens
Database: Alliance of Genome Resources disease annotations
Description: A xeroderma pigmentosum characterized by increased propensity to develop malignant melanoma that has material basis in mutation in the XPC gene on chromosome 3p25.
Identifier: DOID:0110844
Synonyms: Xeroderma Pigmentosum, Complementation Group C; xeroderma pigmentosum III; XP3; XPC; XPCC; XP group C
Parent terms: is a xeroderma pigmentosum
Evidence codes: IAGP association of genotype and phenotype; IEA electronic annotation

Associated genes (1):
- XPC (XPC complex subunit, DNA damage recognition and repair factor): implicated via orthology, IEA based on Xpc (Mmu) | implicated, IAGP
